Organism: Homo sapiens
Source: ChEA3 tissue library, ovary
Content: genes co-expressed with the factor in samples of this tissue

Co-expressed genes (300):
NKX6-2, ARL8A, UBALD2, COL8A1, NDUFAF8, GCC1, RP11-889L3.4, FGF8, RP11-715G15.2, LCE3D, RP11-402P6.13, CHMP4B, CEMP1, CST6, AC079150.2, OSR2, CAPN12, APH1A, MTND6P12, RP11-356M20.2, RPL10AP2, GMPSP1, ARHGEF26, RP11-328L11.1, TTI2,
RP11-113I24.1, MT1M, XAGE2, RP1-22N22.1, RP11-126D17.1, SOX15, BEX5, CDS1, RP11-691N7.6, RPS23P8, MBP, RP11-366M4.17, RPS28, MAL, NOP56P1, LCE3E, UBE2R2, CMTM7, SYNGR2, PARD6A, TMEM125, RP11-563H6.1, LCMT2, CTD-2510F5.6, THG1L,
DNAJB5P1, FGF23, PIM3, NACA4P, RP11-777B9.5, RPS29, CETN3, FAM180A, RPL10P3, KISS1, CLIC2, RNASEH2C, RP11-306K13.1, PPP1R14B, TBCA, RHNO1, MTND1P23, CACNG4, RP11-74C1.2, SOAT2, CMTM8, DPP6, FASTK, SLC25A37, HOMER3,
RPS6P7, RP11-8L18.2, ARTN, ZMAT2, RPL27A, FAM89B, CHRNE, RP11-235D19.2, FAU, TAGLN2, MAGOH, PSMC1P10, ATP5MC1P6, EMD, FRAT2, NSUN5, STK33P1, WNT7B, SVIP, SH3BP5L, HMGN1P8, LAMTOR1, RPL23AP57, SF3B5, AC144530.1,
KRT10, NSUN5P2, RP11-318A15.7, SLC66A2, CTD-2062F14.2, SUMO3, ALYREF, P2RY6, TATDN2, KRT19, KDF1, RELB, RP11-392P7.1, MEN1, FTH1, ADORA1, RPS12, SLC2A4RG, RDM1, RP11-40C6.2, RP11-36C20.1, ASF1B, HMGN1P26, RPL23P4, HDAC7,
HM13, IL1R2, RPL37P6, SIRT7, FBL, RP11-603J24.9, FABP5P10, KRT81, RPSAP73, HNRNPA1P55, RPS9, VSTM1, NPM3, CAPN1, TAFA3, POP7, TPRG1L, AC068831.11, MAFF, RP4-814D15.2, HMCES, GSTP1, PAGR1, FARSA, EMC6,
ATP5MG, GARIN2, CCDC74BP1, RPSAP55, DOC2A, RPS27A, CHCHD2, UBN1, CKS1B, RP1-199H16.6, RP1-172H20.4, PTPN1, RP11-778J16.2, WFDC5, HMGB1P5, RP3-399J4.2, UBE2C, MT1P3, AKT2, YPEL3, NDUFS6, GID8, CTD-2015H6.2, REEP4, SLC6A11,
TSEN34, AL928654.7, MLLT10P1, RP11-1029F8.1, DCAF11, CDK2AP2, MYBL2, FRG1, IER2, ILKAP, OAZ2, MRPL11, SPAG7, S100A14, AC007228.8, RPL12P16, H1-10, RP4-717I23.2, EMC3-AS1, MRPS26, SAMD1, RPL26P37, KCNK15, CTNNBIP1, FAM107A,
PKP3, EPHB2, RP11-536P16.2, CYRIB, PIP4P1, RPS12P23, AAMP, LSMEM2, MAP2K3, LORICRIN, RP11-380G5.3, FAM117A, RP11-542C16.2, RP11-314A20.1, IL23A, THAP4, SETP17, BEX2, RPS4Y1, HERC2P7, CDKN2D, C1orf122, LAMP1, RP11-174N3.4, YWHAB,
AC000089.3, CNOT7, BCL2L12, POLR2E, COX17, SFN, FAM25EP, RPL34P22, H2AZ2, MTND5P21, HINT2, QDPR, TRAPPC6A, CALHM6, ADAM15, MRFAP1L1, SYCP3, RP11-359M6.2, MTND6P24, MED19, NEDD8, COMMD7, PCMTD1P7, UBE2J2, RP11-689E3.2,
AC090286.2, UBXN6, TFAP2C, AC016753.1, BORCS6, KB-1589B1.4, TICAM1, TUBA4A, JPT1, ZNF346, RPL23AP58, SLC75A1, RPL12P13, SNX24, IARS2P1, LYPLA2, CELF2, BORCS8-MEF2B, RP11-66C24.1, PBDC1, FAM25A, KRT18P13, BID, AC000041.8, SCNN1B,
RP11-318C24.1, SLC29A2, YIPF2, CTD-3214H19.12, AC008914.1, SIAH2, SPINT2, RPL34P6, RNF181, GPR143, CYTH1, USF2, CCDC87, MIF4GD, SUPT4H1, TUBBP5, RPL23AP38, ARPC1B, RP11-529A4.7, JTB, RP5-1053E7.3, AC006509.7, MT-CO3, NSA2, KAT7

Transcription factor: JDP2 (Jun dimerization protein 2)
